# Abnormality of the gallbladder

Organism: Homo sapiens
Source: Human Phenotype Ontology gene annotations

An abnormality of the gallbladder.

Genes with this phenotype in their diseases (10):
- DHCR7 (7-dehydrocholesterol reductase): Smith-Lemli-Opitz syndrome (ORPHA:818, occasional)
- NELFA (negative elongation factor complex member A): Wolf-Hirschhorn syndrome (ORPHA:280, occasional)
- STK11 (serine/threonine kinase 11): Peutz-Jeghers syndrome (ORPHA:2869, occasional)
- FUCA1 (alpha-L-fucosidase 1): Fucosidosis (ORPHA:349, frequent)
- PIGG (phosphatidylinositol glycan anchor biosynthesis class G (EMM blood group)): Wolf-Hirschhorn syndrome (ORPHA:280, occasional)
- NSD2 (nuclear receptor binding SET domain protein 2): Wolf-Hirschhorn syndrome (ORPHA:280, occasional)
- CPLX1 (complexin 1): Wolf-Hirschhorn syndrome (ORPHA:280, occasional)
- CTBP1 (C-terminal binding protein 1): Wolf-Hirschhorn syndrome (ORPHA:280, occasional)
- HOXD13 (homeobox D13): VACTERL/VATER association (ORPHA:887, occasional)
- LETM1 (leucine zipper and EF-hand containing transmembrane protein 1): Wolf-Hirschhorn syndrome (ORPHA:280, occasional)

Further genes annotated to more specific terms (112):
- ABCB11 (ATP binding cassette subfamily B member 11)
- ABCB4 (ATP binding cassette subfamily B member 4)
- ABCG8 (ATP binding cassette subfamily G member 8)
- AIP (AHR interacting HSP90 co-chaperone)
- AIRE (autoimmune regulator)
- ALAS2 (5'-aminolevulinate synthase 2)
- ALDOA (aldolase, fructose-bisphosphate A)
- AMACR (alpha-methylacyl-CoA racemase)
- ANK1 (ankyrin 1)
- APC (APC regulator of Wnt signaling pathway)
- ARSA (arylsulfatase A)
- ARVCF (ARVCF delta catenin family member)
- ASXL1 (ASXL transcriptional regulator 1)
- ATP8B1 (ATPase phospholipid transporting 8B1)
- B3GLCT (beta 3-glucosyltransferase)
- BAZ1B (bromodomain adjacent to zinc finger domain 1B)
- BLVRA (biliverdin reductase A)
- BUD23 (BUD23 rRNA methyltransferase and ribosome maturation factor)
- CALR (calreticulin)
- CC2D2A (coiled-coil and C2 domain containing 2A)
- CCDC47 (coiled-coil domain containing 47)
- CLIP2 (CAP-Gly domain containing linker protein 2)
- CNOT1 (CCR4-NOT transcription complex subunit 1)
- COMT (catechol-O-methyltransferase)
- CYP27A1 (cytochrome P450 family 27 subfamily A member 1)
- CYP7A1 (cytochrome P450 family 7 subfamily A member 1)
- DMPK (DM1 protein kinase)
- DNAJC30 (DnaJ heat shock protein family (Hsp40) member C30)
- EIF4H (eukaryotic translation initiation factor 4H)
- ELN (elastin)
- EPB41 (erythrocyte membrane protein band 4.1)
- EPB42 (erythrocyte membrane protein band 4.2)
- F5 (coagulation factor V)
- FECH (ferrochelatase)
- FKBP6 (FKBP prolyl isomerase family member 6 (inactive))
- FOXF1 (forkhead box F1)
- GATA6 (GATA binding protein 6)
- GBA1 (glucosylceramidase beta 1)
- GCGR (glucagon receptor)
- GNE (glucosamine (UDP-N-acetyl)-2-epimerase/N-acetylmannosamine kinase)
- GP1BB (glycoprotein Ib platelet subunit beta)
- GPI (glucose-6-phosphate isomerase)
- GPR101 (G protein-coupled receptor 101)
- GPR35 (G protein-coupled receptor 35)
- GTF2I (general transcription factor IIi)
- GTF2IRD1 (GTF2I repeat domain containing 1)
- GTF2IRD2 (GTF2I repeat domain containing 2)
- GYPC (glycophorin C (Gerbich blood group))
- HBB (hemoglobin subunit beta)
- HGD (homogentisate 1,2-dioxygenase)
- HIRA (histone cell cycle regulator)
- HK1 (hexokinase 1)
- HOXA13 (homeobox A13)
- IGHG2 (immunoglobulin heavy constant gamma 2 (G2m marker))
- IGKC (immunoglobulin kappa constant)
- INTU (inturned planar cell polarity protein)
- ITPR1 (inositol 1,4,5-trisphosphate receptor type 1)
- JAK2 (Janus kinase 2)
- JMJD1C (jumonji domain containing 1C)
- KCNN4 (potassium calcium-activated channel subfamily N member 4)
- KDM5C (lysine demethylase 5C)
- KLF1 (KLF transcription factor 1)
- LIMK1 (LIM domain kinase 1)
- MECP2 (methyl-CpG binding protein 2)
- MED12 (mediator complex subunit 12)
- MED25 (mediator complex subunit 25)
- METTL27 (methyltransferase like 27)
- MPV17 (mitochondrial inner membrane protein MPV17)
- MRPL39 (mitochondrial ribosomal protein L39)
- MST1 (macrophage stimulating 1)
- NCF1 (neutrophil cytosolic factor 1)
- NEUROG3 (neurogenin 3)
- NR1H4 (nuclear receptor subfamily 1 group H member 4)
- PAN2 (poly(A) specific ribonuclease subunit PAN2)
- PEX19 (peroxisomal biogenesis factor 19)
- PFKM (phosphofructokinase, muscle)
- PIEZO1 (piezo type mechanosensitive ion channel component 1 (Er blood group))
- PKHD1 (PKHD1 ciliary IPT domain containing fibrocystin/polyductin)
- PKLR (pyruvate kinase L/R)
- PNPLA2 (patatin like domain 2, triacylglycerol lipase)
- POT1 (protection of telomeres 1)
- PSAP (prosaposin)
- RFC2 (replication factor C subunit 2)
- RFX6 (regulatory factor X6)
- RREB1 (ras responsive element binding protein 1)
- SC5D (sterol-C5-desaturase)
- SCARB2 (scavenger receptor class B member 2)
- SCNN1A (sodium channel epithelial 1 subunit alpha)
- SCNN1B (sodium channel epithelial 1 subunit beta)
- SCNN1G (sodium channel epithelial 1 subunit gamma)
- SEC23B (SEC23 homolog B, COPII component)
- SEC24C (SEC24 homolog C, COPII component)
- SEMA4D (semaphorin 4D)
- SLC4A1 (solute carrier family 4 member 1 (Diego blood group))
- SMPD1 (sphingomyelin phosphodiesterase 1)
- SON (SON DNA and RNA binding protein)
- SPTA1 (spectrin alpha, erythrocytic 1)
- SPTB (spectrin beta, erythrocytic)
- STX1A (syntaxin 1A)
- TBL2 (transducin beta like 2)
- TBX1 (T-box transcription factor 1)
- TCF4 (transcription factor 4)
- TFE3 (transcription factor binding to IGHM enhancer 3)
- TMEM270 (transmembrane protein 270)
- TMEM63B (transmembrane protein 63B)
- TPI1 (triosephosphate isomerase 1)
- UFD1 (ubiquitin recognition factor in ER associated degradation 1)
- UQCRFS1 (ubiquinol-cytochrome c reductase, Rieske iron-sulfur polypeptide 1)
- UROS (uroporphyrinogen III synthase)
- VPS37D (VPS37D subunit of ESCRT-I)
- VPS4A (vacuolar protein sorting 4 homolog A)
- WDR83OS (WD repeat domain 83 opposite strand)

Identifier: HP:0005264
Synonyms: Anomaly of the gallbladder
Parent terms: is a Abnormality of the biliary system
Child terms with annotated genes: Abnormal gallbladder morphology (102); Abnormal gallbladder physiology (22)
